# regulation of binding

Organism: Homo sapiens
Source: miEAA, miRPathDB GO Biological process mature

microRNAs (53):
hsa-miR-128-3p, hsa-miR-29b-3p, hsa-miR-181b-5p, hsa-let-7b-5p, hsa-miR-939-5p, hsa-miR-148a-3p, hsa-miR-223-3p, hsa-miR-92a-3p, hsa-miR-33a-5p, hsa-miR-6763-5p, hsa-miR-9-5p, hsa-miR-135a-5p, hsa-miR-29a-3p, hsa-miR-3150a-3p, hsa-miR-490-5p, hsa-miR-181c-5p, hsa-miR-491-5p, hsa-miR-21-5p, hsa-miR-574-3p, hsa-miR-132-3p, hsa-miR-505-3p, hsa-miR-184, hsa-miR-205-5p, hsa-miR-16-5p, hsa-miR-451a,
hsa-miR-1343-5p, hsa-miR-145-5p, hsa-miR-33b-5p, hsa-miR-125a-5p, hsa-miR-182-5p, hsa-miR-203a-3p, hsa-miR-196b-5p, hsa-miR-128-1-5p, hsa-miR-1-3p, hsa-miR-155-5p, hsa-miR-181a-5p, hsa-miR-126-3p, hsa-let-7a-5p, hsa-miR-4804-3p, hsa-miR-199a-5p, hsa-miR-181d-5p, hsa-miR-92a-1-5p, hsa-miR-206, hsa-let-7c-5p, hsa-miR-149-5p, hsa-miR-138-5p, hsa-miR-744-5p, hsa-miR-133b, hsa-miR-221-3p, hsa-miR-125b-5p,
hsa-miR-3175, hsa-miR-34a-5p, hsa-miR-27a-3p
